Organism: Danio rerio
Source: Alliance of Genome Resources curated wild-type expression
Aspect: zebrafish anatomy

Genes expressed here (4):
- wnt7ba (wingless-type MMTV integration site family, member 7Ba): (Adult, RT-PCR) PMID:25098637
- nkx2-1 (NK2 homeobox 1): (Adult, RT-PCR) PMID:25098637
- nkx2.4b (NK2 homeobox 4b): (Adult, RT-PCR) PMID:25098637
- foxa2 (forkhead box A2): (Adult, RT-PCR) PMID:25098637

Structure: anterior chamber swim bladder
The anterior compartment of the swim bladder is thought to have acoustic resonance properties that play a key role in audition.  It is connected to the posterior chamber via the ductus communicans.
Identifier: ZFA:0001277
Synonyms: camera arerea weberiana
Parent terms: is a anatomical entity; is a multi-tissue structure; part of swim bladder
